# monosaccharide binding (GO:0048029)

Organism: Mus musculus
Source: miEAA, GO Annotations indirect mature

microRNAs (37):
mmu-let-7b-5p, mmu-miR-10a-5p, mmu-miR-10b-5p, mmu-miR-1188-5p, mmu-miR-1192, mmu-miR-1195, mmu-miR-127-3p, mmu-miR-129-1-3p, mmu-miR-129-2-3p, mmu-miR-139-5p, mmu-miR-1896, mmu-miR-1983, mmu-miR-199a-5p, mmu-miR-3071-5p, mmu-miR-3089-5p, mmu-miR-3102-5p, mmu-miR-329-3p, mmu-miR-339-5p, mmu-miR-344d-3p, mmu-miR-344e-3p, mmu-miR-3473c, mmu-miR-362-3p, mmu-miR-384-3p, mmu-miR-410-3p, mmu-miR-412-3p,
mmu-miR-431-5p, mmu-miR-432, mmu-miR-466l-3p, mmu-miR-470-5p, mmu-miR-495-3p, mmu-miR-5119, mmu-miR-546, mmu-miR-582-3p, mmu-miR-669e-5p, mmu-miR-690, mmu-miR-706, mmu-miR-717
